# signal recognition particle receptor complex

Organism: Candida albicans SC5314
Source: Gene Ontology annotations
Aspect: cellular component
Evidence codes: IBA biological aspect of ancestor

A transmembrane heterodimeric protein located in the membrane of the rough endoplasmic reticulum. Both subunits contain GTPase domains with which signal recognition particle interacts. In the presence of GTP and SRP receptor, SRP is released from the ribosome-nascent chain complex.

Genes annotated directly (1):
- CAALFM_CR07660CA (Signal recognition particle receptor subunit beta): part of, IBA

Identifier: GO:0005785
Synonyms: SR complex
Parent terms: is a membrane protein complex; is a endoplasmic reticulum protein-containing complex; part of rough endoplasmic reticulum membrane
